Late Enterocyte Precursor Cell Intestinal Crypt Mouse
Mus musculus, Enrichr library CellMarker 2024

Set type: marker genes of a cell type
Resource: http://bio-bigdata.hrbmu.edu.cn/CellMarker/

Genes (10):
- Polr2k (polymerase (RNA) II (DNA directed) polypeptide K)
- MT2A
- Pdgfb (platelet derived growth factor subunit B)
- Fabp1 (fatty acid binding protein 1, liver)
- Fth1 (ferritin heavy polypeptide 1)
- Reg4 (regenerating islet-derived family, member 4)
- Gstm1 (glutathione S-transferase, mu 1)
- Chgb (chromogranin B)
- Gsta1 (glutathione S-transferase, alpha 1 (Ya))
- Gstm3 (glutathione S-transferase, mu 3)
